# non-motile cilium

Organism: Homo sapiens
Source: Harmonizome dataset GO Cellular Component Annotations 2025
Set type: cellular component
Association: gene-cellular component associations from curated gene annotations
Measurement: association by literature curation

Genes (36):
- AHI1 (Abelson helper integration site 1)
- ARL13A (ARF like GTPase 13A)
- ARL13B (ARF like GTPase 13B)
- BBS4 (Bardet-Biedl syndrome 4)
- C1orf115 (chromosome 1 open reading frame 115)
- CEP89 (centrosomal protein 89)
- CFAP69 (cilia and flagella associated protein 69)
- CFAP96 (cilia and flagella associated protein 96)
- CNGA2 (cyclic nucleotide gated channel subunit alpha 2)
- CNGA4 (cyclic nucleotide gated channel subunit alpha 4)
- CNGB1 (cyclic nucleotide gated channel subunit beta 1)
- DRD1 (dopamine receptor D1)
- DRD2 (dopamine receptor D2)
- DRD5 (dopamine receptor D5)
- DYNLL2 (dynein light chain LC8-type 2)
- ERICH3 (glutamate rich 3)
- HYLS1 (HYLS1 centriolar and ciliogenesis associated)
- IFT122 (intraflagellar transport 122)
- IFT20 (intraflagellar transport 20)
- IFT88 (intraflagellar transport 88)
- IFTAP (intraflagellar transport associated protein)
- MCHR1 (melanin concentrating hormone receptor 1)
- NPHP4 (nephrocystin 4)
- PCM1 (pericentriolar material 1)
- PHYH (phytanoyl-CoA 2-hydroxylase)
- PKD1L1 (polycystin 1 like 1, transient receptor potential channel interacting)
- PKD2L1 (polycystin 2 like 1, transient receptor potential cation channel)
- PRKD2 (protein kinase D2)
- RAB8A (RAB8A, member RAS oncogene family)
- SEPTIN2 (septin 2)
- SEPTIN7 (septin 7)
- SEPTIN9 (septin 9)
- SSTR3 (somatostatin receptor 3)
- TTC8 (tetratricopeptide repeat domain 8)
- TULP3 (TUB like protein 3)
- WDR19 (WD repeat domain 19)

Link: http://amigo.geneontology.org/amigo/term/GO:0097730
